Organism: Homo sapiens
Source: Gene Ontology annotations
Aspect: molecular function
Evidence codes: IDA direct assay

Genes annotated directly (1):
- PMS2 (PMS1 homolog 2, mismatch repair system component): enables, IDA PMID:10871409

Further genes annotated to more specific terms (3):
- MSH6 (mutS homolog 6)
- MSH3 (mutS homolog 3)
- MSH2 (mutS homolog 2)

GO term: single base insertion or deletion binding
Binding to a double-stranded DNA region containing a single base insertion or deletion.
Identifier: GO:0032138
Parent terms: is a DNA insertion or deletion binding
Child terms with annotated genes: single guanine insertion binding (3); single thymine insertion binding (2)
